Prr12
Mus musculus, miEAA, NPInter mature

microRNAs (13):
- mmu-miR-128-3p
- mmu-miR-1306-3p
- mmu-miR-1894-3p
- mmu-miR-1898
- mmu-miR-1970
- mmu-miR-381-3p
- mmu-miR-493-3p
- mmu-miR-539-3p
- mmu-miR-6240
- mmu-miR-6539
- mmu-miR-669a-5p
- mmu-miR-669l-5p
- mmu-miR-804
